Organism: Danio rerio
Source: ZFIN single-gene phenotypes, by affected structure or process
Aspect: biological process

Genes whose perturbation gives this phenotype (8):
- ctnnb2 (catenin, beta 2): (disrupted) WT + MO1-ctnnb2 ZDB-PUB-060313-12
- yap1 (Yes1 associated transcriptional regulator): (disrupted) AB + MO2-yap1 ZDB-PUB-090429-7
- six6a (SIX homeobox 6a): (decreased process quality) WT + MO1-six6a ZDB-PUB-140531-5
- birc5b (baculoviral IAP repeat containing 5b): (delayed) WT + MO5-birc5b ZDB-PUB-090123-11
- ift54 (intraflagellar transport 54): (disrupted) AB/TU + MO1-traf3ip1 ZDB-PUB-151022-2; (disrupted) traf3ip1<tp49d/tp49d> ZDB-PUB-151022-2
- slc16a2 (solute carrier family 16 member 2): (disrupted) AB + MO5-slc16a2 ZDB-PUB-140601-8
- rpgrb (retinitis pigmentosa GTPase regulator b): (disrupted) AB + MO2-rpgrb ZDB-PUB-091215-31
- fgfrl1a (fibroblast growth factor receptor like 1a): (disrupted) WT + MO1-fgfrl1a ZDB-PUB-061020-7

Further genes annotated to more specific terms (36):
- tln1 (talin 1)
- slbp (stem-loop histone mRNA binding protein)
- rbm24a (RNA binding motif protein 24a)
- lama1 (laminin subunit alpha 1)
- hspa8 (heat shock protein 8)
- efnb2a (ephrin B2a)
- adamts16 (ADAM metallopeptidase with thrombospondin type 1 motif, 16)
- vsx2 (visual system homeobox 2)
- sema6ca (sema domain, transmembrane domain (TM), and cytoplasmic domain, (semaphorin) 6Ca)
- paf1 (PAF1 homolog, Paf1/RNA polymerase II complex component)
- rarga (retinoic acid receptor gamma a)
- znf503 (zinc finger protein 503)
- fzd8a (frizzled class receptor 8a)
- tfap2a (transcription factor AP-2 alpha)
- rerea (arginine-glutamic acid dipeptide (RE) repeats a)
- plxna1a (plexin A1a)
- lamb1a (laminin subunit beta 1a)
- rax (retina and anterior neural fold homeobox)
- pax2a (paired box 2a)
- plxna2 (plexin A2)
- sufu (suppressor of fused homolog (Drosophila))
- wdr43 (WD repeat domain 43)
- sema6a (sema domain, transmembrane domain (TM), and cytoplasmic domain, (semaphorin) 6A)
- ntn1a (netrin 1a)
- pitx2 (paired-like homeodomain 2)
- bicdl1 (BICD family like cargo adaptor 1)
- eftud2 (elongation factor Tu GTP binding domain containing 2)
- lum (lumican)
- foxc1a (forkhead box C1a)
- znf703 (zinc finger protein 703)
- alx1 (ALX homeobox 1)
- draxina (dorsal inhibitory axon guidance protein a)
- emx2 (empty spiracles homeobox 2)
- traf4a (tnf receptor-associated factor 4a)
- foxd3 (forkhead box D3)
- mab21l2 (mab-21-like 2)

Phenotype: embryonic camera-type eye development
The process occurring during the embryonic phase whose specific outcome is the progression of the eye over time, from its formation to the mature structure.
Identifier: GO:0031076
Synonyms: embryonic eye development
Parent terms: is a camera-type eye development; is a embryonic organ development
Child terms with annotated genes: embryonic camera-type eye morphogenesis (36)
